UGT1A1 (Homo sapiens): relations recorded in curated interaction databases

UGT1A1 interacts with COPZ1 (BioGRID) [PMID 9472029]; CYP3A4 (BioGRID) [PMID 15486048]; DPYSL3 (BioGRID) [PMID 33961781]; ESYT1 (BioGRID) [PMID 33961781]; HNF1A (BIND) [PMID 14988562]; ONECUT1 (BIND) [PMID 14988562]; PTPRD (BioGRID) [PMID 33961781]; SEC23B (BioGRID) [PMID 9472029]; UGDH (BioGRID) [PMID 21988832]; UGT1A10 (IntAct) [PMID 20610558]; UGT1A3 (IntAct) [PMID 20610558]; UGT1A4 (IntAct) [PMID 20610558]; UGT1A6 (IntAct) [PMID 20610558]; UGT1A7 (IntAct) [PMID 20610558]; UGT1A8 (IntAct) [PMID 20610558]; UGT1A9 (IntAct) [PMID 20610558]; WDR5 (BioGRID) [PMID 33022573].